rDNA heterochromatin
Aspergillus nidulans FGSC A4, Gene Ontology annotations

A region of heterochromatin located at the rDNA repeats in a chromosome.

Identifier: GO:0033553
Synonyms: ribosomal DNA heterochromatin
Parent terms: is a heterochromatin
Aspect: cellular component
Evidence codes: IBA biological aspect of ancestor; IEA electronic annotation

Genes annotated directly (5):
- ANIA_10089 (uncharacterized protein): is active in, IBA
- hdaA (histone deacetylase HDA1): is active in, IEA
- spt4 (transcription elongation factor SPT4): located in, IEA
- AN10449: is active in, IEA
- ANIA_04265 (condensin subunit BRN1): is active in, IEA
